Organism: Mus musculus
Source: miEAA, miRTarBase mature

microRNAs (4):
mmu-miR-3097-3p mmu-miR-329-3p mmu-miR-362-3p mmu-miR-717

microRNA set: Bbip1
